Organism: Homo sapiens
Source: Enrichr library GWAS Catalog 2025
Set type: genes mapped to variants associated with a trait
Resource: https://www.ebi.ac.uk/gwas

Genes (28):
TDRP, SLCO1A2, UGT1A5, DGKD, UGT1A9, CFAP45, KLHL1, TRPM8, PLA2R1, UGT1A8, KRCC1, ORMDL1, UGT1A7, ATG16L1, UGT1A6, UGT1A4, UGT1A10, ARHGEF7, MROH2A, G6PD, DCHS2, UGT1A1, USP40, ERCC4, SLCO1B1,
SLCO1B3, UGT1A3, SEMA3C

Gene list: BILIRUBIN LEVELS
